Organism: Homo sapiens
Source: Harmonizome dataset COMPARTMENTS Curated Protein Localization Evidence Scores
Set type: cellular component
Association: protein-cellular component associations by integrating evidence from manual literature curation
Measurement: association by literature curation

Genes (8):
- C4B (complement C4B (Chido/Rodgers blood group))
- AQP1 (aquaporin 1 (Colton blood group))
- C4BPA (complement component 4 binding protein alpha)
- C4BPB (complement component 4 binding protein beta)
- C4A (complement C4A (Chido/Rodgers blood group))
- BICD1 (BICD cargo adaptor 1)
- PI4K2A (phosphatidylinositol 4-kinase type 2 alpha)
- TMEM229A (transmembrane protein 229A)

Gene list: other organism
A secondary organism with which the first organism is interacting. (Gene Ontology, GO_0044215)
